Organism: Drosophila melanogaster
Source: FlyBase phenotype annotations (phenotypic class, or the anatomical structure affected)

Genes whose perturbation gives this phenotype (10):
- rempA (reduced mechanoreceptor potential A): rempA<1> PMID:19097904; rempA<k12913> PMID:19097904
- nompB (no mechanoreceptor potential B): nompB<unspecified> PMID:14521833
- fd3F (forkhead domain 3F): fd3F<1> PMID:22698283
- Cep97 (Centrosomal protein 97kDa): Cep97<Δ> (P-stage) PMID:32589908
- Cby (Chibby): Cby<1> PMID:22508513
- INPP5E (Inositol polyphosphate 5-phosphatase E): INPP5E<1> (adult stage) PMID:26723017; INPP5E<MI02221> (adult stage) PMID:26723017
- unc (uncoordinated): unc<unspecified> PMID:15226257
- twy (twitchy): twy<57-2> (absent, adult stage) PMID:36669498
- tilB (touch insensitive larva B): tilB<2> PMID:20215474
- Cep89 (Centrosomal protein 89kDa): Cep89<26-6> (absent, adult stage) PMID:36669498

Phenotype: scolopidial cilium
Non-motile cilium at the distal end of the dendrite of a scolopidial neuron.
Identifier: FBbt:00005763
Parent terms: is a cell component; part of scolopidial dendrite
